Organism: Bos taurus
Source: Gene Ontology annotations
Aspect: biological process
Evidence codes: IEA electronic annotation; ISS sequence or structural similarity

Genes annotated directly (3):
- SEMA4D (semaphorin 4D): involved in, IEA
- CLSTN3 (calsyntenin 3): involved in, ISS
- SEMA4A (semaphorin 4A): involved in, IEA; ISS

GO term: positive regulation of inhibitory synapse assembly
Any process that activates or increases the frequency, rate or extent of inhibitory synapse assembly.
Identifier: GO:1905704
Synonyms: positive regulation of inhibitory synapse formation; up regulation of inhibitory synapse assembly; up regulation of inhibitory synapse formation; up-regulation of inhibitory synapse assembly; up-regulation of inhibitory synapse formation; upregulation of inhibitory synapse assembly
Parent terms: is a positive regulation of synapse assembly; is a regulation of inhibitory synapse assembly
Regulates: positively regulates inhibitory synapse assembly
